IKZF5 (IKAROS family zinc finger 5)
Homo sapiens, ChEA3 tissue library, urinary

Content: genes co-expressed with the factor in samples of this tissue

Co-expressed genes (300):
TAB2, TRAF6, KDM7A, WAPL, BTRC, CNOT4, LATS1, SIN3A, CSNK2A2, SMG7, RNF111, TRIM23, BRAP, WDR44, ZBTB6, AP1G1, ARCN1, MEF2A, CNOT1, KPNA1, ANKRD17, EMSY, HIPK1, GTF2A1, AFF4,
SENP1, RFX7, WAC, FBXL3, SEC24B, SEC24A, TBC1D15, ASB7, SEC61A2, GAPVD1, CHUK, PPP2R2A, FBXO30, CBLL1, PAPOLA, ZNF280C, PDZD8, PRDM10, ELF1, ZBTB34, BRWD3, APC, MSL2, DDX3X, ZFR,
ZBTB26, COPS2, MED1, CEP120, JMY, R3HCC1L, ANKHD1-EIF4EBP3, TBP, SUMO4, PHF12, KDM6A, PPP2R5C, SHOC2, LYSMD3, WNK1, PIAS1, PPP4R3A, SMNDC1, FEM1C, LUC7L2, CTD-2370N5.3, OTUD4, HELZ, AP3M1, RC3H2,
SIRT1, KMT2E, NCOA6, EIF4G2, MED14, MED23, CNOT6, UBAP2L, ZNF800, RBM26, CBL, SPAG9, RBM27, PIGA, RP11-203L2.3, CSGALNACT2, COG5, EIF4G3, DPP8, CTC-487M23.8, USP12, BLTP3B, PPP3CB, SP4, RIMOC1,
PUM2, CTD-2010I16.1, KPNA4, CLINT1, MTRNR2L6, CCSER2, RP11-402J7.2, NKX3-1, ASS1P12, SIK3, TRIP12, EP300, MLLT10, PPTC7, SRCAP, CAPRIN1, JMJD1C, MTND5P2, HNRNPMP1, KICS2, ABRAXAS2, ZNF14, MTMR12, IPO8, BMI1,
BCLAF1, GID4, ANKHD1, MXI1, AGFG1, FNIP1, FBXO38, RP11-278C7.1, KAT6A, TAF9B, TCERG1, HIVEP1, AC069368.3, MTRNR2L10, RBM18, FHIP2A, BICRAL, USP24, TLE4, VEZF1, NFYA, KMT2A, QKI, RP11-526D8.11, FNDC3A,
UBP1, RB1CC1, CCNT1, EPC2, MAP2K4, RP11-62J1.3, TNKS2, RBM12, CTC-287O8.1, RAPGEF6, SLITRK3, CRYZP1, DCAF1, MED21, RABEP1, MARCHF5, LYST, ZCCHC2, P2RY10, ZNF180, ZNF398, PPP6C, ETF1, TAF2, PRRC2C,
EPB41, DCTN4, CTB-50E14.5, RINT1, CEP295NL, KDM3A, CREBBP, SCAF8, ALKBH8, CTD-2017C7.3, RP11-872D17.8, ZBTB24, ACTN4P2, GPATCH8, KLHL10, SMAP1, CUL1, IPO7, ZBTB14, KIF1B, LSMEM1, SETD2, CSDE1, AKAP10, CUL4B,
PDE4B, ZC3H12C, MED13, GATAD2B, CCT6A2P, QRSL1P3, ZKSCAN4, UBQLN2, NIPBL, CYCSP38, CDK12, RP11-792A8.3, ZFP1, CSNK1G3, HIVEP2, MTF1, CDC5L, SERTAD2, SLMAP, ATP5MFP6, ZBTB33, CPEB4, C9orf153, NR1D2, PDSS1P1,
ZHX1, MARK3, THAP2, MTMR2, CDKN1B, SLC25A2, RP1-319M7.2, LRRC8C, UBE4B, LIPN, RP11-328C8.2, GNA13, OR5B21, PUM1, AQP9, DDI1, CCAR1, VIRMA, PIP5K1P1, UBN2, ZKSCAN8, HUWE1, IDH3A, LONRF3, MAPK1IP1L,
UBE4A, SHLD2P2, MBNL2, CMA1, FCHSD2, MAMLD1, KLF3P1, PBRM1, UBE2D3, ZNF143, PLET1, ZSWIM6, RBAK, AC022182.2, LIN7C, RPS3P2, UBXN2B, CDC73, DPEP3, ZNF507, ATP2A2, RP11-34E5.4, SLC12A6, RP11-1113L8.6, FAM117B,
RNF38, ZNF746, CALM2P2, TMEM131, CCDC117, ZNF182, QSER1, SDCBPP1, SRRM2, PPP2CA, R3HDM1, FAM76B, MAP3K7, FNDC9, MTND5P17, RAB33B, ASF1A, CTD-2302E22.5, NKRF, RP11-480G7.2, PCF11, RAP2C, FAR1, HDC, ERN1
